Organism: Mus musculus
Source: Gene Ontology annotations
Aspect: cellular component
Evidence codes: IEA electronic annotation; TAS traceable author statement

Genes annotated directly (2):
- Agrn (agrin): located in, TAS PMID:28040522; IEA
- Hspg2 (perlecan (heparan sulfate proteoglycan 2)): located in, TAS PMID:28040522; IEA

GO term: gel phase of basement membrane
Gel formed of proteglycans filling the basement membrane ECM space.
Identifier: GO:0140148
Parent terms: is a external encapsulating structure; part of basement membrane
